# blood circulation

Organism: Mus musculus
Source: Gene Ontology annotations
Aspect: biological process
Further genes annotated only to more specific terms: 473
Evidence codes: IBA biological aspect of ancestor; IEA electronic annotation; IGI genetic interaction; IMP mutant phenotype; ISO sequence orthology; TAS traceable author statement

The flow of blood through the body of an animal, enabling the transport of nutrients to the tissues and the removal of waste products.

Genes annotated directly (14):
- Immp2l (IMP2 inner mitochondrial membrane peptidase-like (S. cerevisiae)): acts upstream of or within, IMP PMID:21824519
- Atp1a2 (ATPase, Na+/K+ transporting, alpha 2 polypeptide): acts upstream of or within, IGI with Atp1a3 PMID:33544780 | involved in, IEA
- Pon1 (paraoxonase 1): acts upstream of or within, TAS PMID:10393212
- Ahr (aryl-hydrocarbon receptor): involved in, IMP PMID:10973493
- Acvrl1 (activin A receptor, type II-like 1): involved in, IEA; ISO
- Chd7 (chromodomain helicase DNA binding protein 7): acts upstream of or within, IMP PMID:16207732
- Fli1 (Fli1 proto-oncogene, ETS transcription factor): acts upstream of or within, IMP PMID:10981960
- Tbx20 (T-box 20): acts upstream of or within, IMP PMID:15843414
- Slc23a2 (solute carrier family 23 (nucleobase transporters), member 2): acts upstream of or within, IMP PMID:33544780
- Atp1a3 (ATPase, Na+/K+ transporting, alpha 3 polypeptide): acts upstream of or within, IGI with Atp1a2 PMID:33544780
- Abcc9 (ATP-binding cassette, sub-family C member 9): acts upstream of or within, IMP PMID:24936167
- E2f4 (E2F transcription factor 4): acts upstream of or within, IMP PMID:10983977
- Npr2 (natriuretic peptide receptor 2): involved in, IMP PMID:32901096
- F5 (coagulation factor V): acts upstream of or within, IMP PMID:10669158; IMP PMID:8900278 | involved in, IBA

Genes annotated directly: involved in, IEA (6):
- Ednra (endothelin receptor type A)
- Ednrb (endothelin receptor type B)
- Nos3 (nitric oxide synthase 3, endothelial cell)
- Ptgs1 (prostaglandin-endoperoxide synthase 1)
- Ptgs2 (prostaglandin-endoperoxide synthase 2)
- Uts2r (urotensin 2 receptor)

Identifier: GO:0008015
Parent terms: is a circulatory system process
Child terms with annotated genes: regulation of blood pressure (236); regulation of vascular permeability (61); heart contraction (96); blood vessel diameter maintenance (208)
